microRNA set: GTPase activator activity (GO:0005096)
Species: Homo sapiens
Database: miEAA, GO Annotations indirect mature

microRNAs (1649):
hsa-let-7a-2-3p, hsa-let-7a-3p, hsa-let-7a-5p, hsa-let-7b-3p, hsa-let-7b-5p, hsa-let-7c-5p, hsa-let-7d-5p, hsa-let-7e-5p, hsa-let-7f-1-3p, hsa-let-7f-2-3p, hsa-let-7f-5p, hsa-let-7g-3p, hsa-let-7g-5p, hsa-miR-1-3p, hsa-miR-100-5p, hsa-miR-101-3p, hsa-miR-103a-2-5p, hsa-miR-103a-3p, hsa-miR-106a-5p, hsa-miR-106b-3p, hsa-miR-106b-5p, hsa-miR-107, hsa-miR-10a-3p, hsa-miR-10a-5p, hsa-miR-10b-5p,
hsa-miR-1178-3p, hsa-miR-1178-5p, hsa-miR-1179, hsa-miR-1180-5p, hsa-miR-1182, hsa-miR-1183, hsa-miR-1185-1-3p, hsa-miR-1185-2-3p, hsa-miR-1193, hsa-miR-1199-3p, hsa-miR-1199-5p, hsa-miR-1200, hsa-miR-1205, hsa-miR-1207-3p, hsa-miR-1207-5p, hsa-miR-1208, hsa-miR-122-5p, hsa-miR-1224-3p, hsa-miR-1225-3p, hsa-miR-1226-3p, hsa-miR-1226-5p, hsa-miR-1228-3p, hsa-miR-1228-5p, hsa-miR-1229-3p, hsa-miR-122b-3p,
hsa-miR-122b-5p, hsa-miR-1231, hsa-miR-1233-3p, hsa-miR-1233-5p, hsa-miR-1234-3p, hsa-miR-1236-3p, hsa-miR-1236-5p, hsa-miR-1237-3p, hsa-miR-1237-5p, hsa-miR-1238-3p, hsa-miR-1238-5p, hsa-miR-124-3p, hsa-miR-124-5p, hsa-miR-1243, hsa-miR-1245a, hsa-miR-1245b-5p, hsa-miR-1246, hsa-miR-1247-3p, hsa-miR-1248, hsa-miR-1249-5p, hsa-miR-1250-3p, hsa-miR-1251-3p, hsa-miR-1252-3p, hsa-miR-1252-5p, hsa-miR-1253,
hsa-miR-1255b-2-3p, hsa-miR-1257, hsa-miR-125a-3p, hsa-miR-125a-5p, hsa-miR-125b-2-3p, hsa-miR-125b-5p, hsa-miR-126-3p, hsa-miR-1262, hsa-miR-1263, hsa-miR-1266-3p, hsa-miR-1266-5p, hsa-miR-1267, hsa-miR-1268a, hsa-miR-1268b, hsa-miR-1269a, hsa-miR-1269b, hsa-miR-1271-5p, hsa-miR-1272, hsa-miR-1273h-3p, hsa-miR-1273h-5p, hsa-miR-1275, hsa-miR-1276, hsa-miR-1277-5p, hsa-miR-1279, hsa-miR-128-3p,
hsa-miR-1282, hsa-miR-1284, hsa-miR-1285-3p, hsa-miR-1285-5p, hsa-miR-1286, hsa-miR-1287-5p, hsa-miR-1288-3p, hsa-miR-1289, hsa-miR-129-1-3p, hsa-miR-129-2-3p, hsa-miR-129-5p, hsa-miR-1290, hsa-miR-1292-3p, hsa-miR-1293, hsa-miR-1295b-5p, hsa-miR-1296-5p, hsa-miR-1297, hsa-miR-1298-3p, hsa-miR-1301-3p, hsa-miR-1302, hsa-miR-1303, hsa-miR-1304-3p, hsa-miR-1305, hsa-miR-1306-5p, hsa-miR-130a-3p,
hsa-miR-130a-5p, hsa-miR-130b-3p, hsa-miR-130b-5p, hsa-miR-132-3p, hsa-miR-1321, hsa-miR-1323, hsa-miR-1324, hsa-miR-133a-3p, hsa-miR-133a-5p, hsa-miR-134-5p, hsa-miR-1343-3p, hsa-miR-1343-5p, hsa-miR-135a-3p, hsa-miR-135b-3p, hsa-miR-135b-5p, hsa-miR-136-3p, hsa-miR-136-5p, hsa-miR-138-2-3p, hsa-miR-138-5p, hsa-miR-139-3p, hsa-miR-139-5p, hsa-miR-140-3p, hsa-miR-140-5p, hsa-miR-141-5p, hsa-miR-142-3p,
hsa-miR-142-5p, hsa-miR-143-3p, hsa-miR-143-5p, hsa-miR-144-3p, hsa-miR-145-3p, hsa-miR-145-5p, hsa-miR-1468-3p, hsa-miR-146a-5p, hsa-miR-1470, hsa-miR-147a, hsa-miR-148a-3p, hsa-miR-148a-5p, hsa-miR-148b-3p, hsa-miR-149-3p, hsa-miR-149-5p, hsa-miR-150-3p, hsa-miR-150-5p, hsa-miR-151a-5p, hsa-miR-152-3p, hsa-miR-153-3p, hsa-miR-153-5p, hsa-miR-1538, hsa-miR-154-5p, hsa-miR-155-3p, hsa-miR-155-5p,
hsa-miR-15a-3p, hsa-miR-15a-5p, hsa-miR-15b-3p, hsa-miR-15b-5p, hsa-miR-16-2-3p, hsa-miR-16-5p, hsa-miR-17-3p, hsa-miR-17-5p, hsa-miR-181a-5p, hsa-miR-181b-5p, hsa-miR-181c-5p, hsa-miR-181d-3p, hsa-miR-181d-5p, hsa-miR-182-5p, hsa-miR-1825, hsa-miR-1827, hsa-miR-183-3p, hsa-miR-183-5p, hsa-miR-185-3p, hsa-miR-185-5p, hsa-miR-186-3p, hsa-miR-186-5p, hsa-miR-187-5p, hsa-miR-18a-3p, hsa-miR-18a-5p,
hsa-miR-1908-3p, hsa-miR-1908-5p, hsa-miR-1909-3p, hsa-miR-190a-3p, hsa-miR-190a-5p, hsa-miR-190b-5p, hsa-miR-191-3p, hsa-miR-191-5p, hsa-miR-1910-3p, hsa-miR-1910-5p, hsa-miR-1912-3p, hsa-miR-1913, hsa-miR-1914-3p, hsa-miR-1914-5p, hsa-miR-1915-3p, hsa-miR-192-5p, hsa-miR-193a-3p, hsa-miR-193a-5p, hsa-miR-193b-3p, hsa-miR-193b-5p, hsa-miR-194-3p, hsa-miR-194-5p, hsa-miR-195-3p, hsa-miR-195-5p, hsa-miR-196a-3p,
hsa-miR-196a-5p, hsa-miR-196b-3p, hsa-miR-197-3p, hsa-miR-1972, hsa-miR-1976, hsa-miR-198, hsa-miR-199a-5p, hsa-miR-199b-5p, hsa-miR-19a-3p, hsa-miR-19a-5p, hsa-miR-19b-1-5p, hsa-miR-19b-2-5p, hsa-miR-19b-3p, hsa-miR-200a-3p, hsa-miR-200b-3p, hsa-miR-200c-3p, hsa-miR-202-3p, hsa-miR-202-5p, hsa-miR-203a-3p, hsa-miR-203a-5p, hsa-miR-203b-3p, hsa-miR-204-3p, hsa-miR-204-5p, hsa-miR-205-3p, hsa-miR-205-5p,
hsa-miR-2052, hsa-miR-206, hsa-miR-208a-3p, hsa-miR-208a-5p, hsa-miR-208b-3p, hsa-miR-208b-5p, hsa-miR-20a-3p, hsa-miR-20a-5p, hsa-miR-20b-5p, hsa-miR-21-3p, hsa-miR-21-5p, hsa-miR-210-3p, hsa-miR-211-3p, hsa-miR-211-5p, hsa-miR-2113, hsa-miR-2114-3p, hsa-miR-2115-3p, hsa-miR-2115-5p, hsa-miR-2116-3p, hsa-miR-2116-5p, hsa-miR-2117, hsa-miR-214-3p, hsa-miR-214-5p, hsa-miR-215-3p, hsa-miR-215-5p,
hsa-miR-216a-3p, hsa-miR-216a-5p, hsa-miR-216b-5p, hsa-miR-218-1-3p, hsa-miR-218-2-3p, hsa-miR-218-5p, hsa-miR-219a-1-3p, hsa-miR-219b-3p, hsa-miR-219b-5p, hsa-miR-22-3p, hsa-miR-22-5p, hsa-miR-221-3p, hsa-miR-221-5p, hsa-miR-222-3p, hsa-miR-222-5p, hsa-miR-223-3p, hsa-miR-223-5p, hsa-miR-224-3p, hsa-miR-224-5p, hsa-miR-2276-5p, hsa-miR-2278, hsa-miR-2355-3p, hsa-miR-2355-5p, hsa-miR-23a-3p, hsa-miR-23a-5p,
hsa-miR-23b-3p, hsa-miR-23b-5p, hsa-miR-23c, hsa-miR-24-1-5p, hsa-miR-24-2-5p, hsa-miR-24-3p, hsa-miR-2467-3p, hsa-miR-25-3p, hsa-miR-25-5p, hsa-miR-2681-3p, hsa-miR-2681-5p, hsa-miR-2682-3p, hsa-miR-2682-5p, hsa-miR-26a-5p, hsa-miR-26b-5p, hsa-miR-27a-3p, hsa-miR-27a-5p, hsa-miR-27b-3p, hsa-miR-27b-5p, hsa-miR-28-3p, hsa-miR-28-5p, hsa-miR-2861, hsa-miR-2909, hsa-miR-296-3p, hsa-miR-296-5p,
hsa-miR-297, hsa-miR-298, hsa-miR-299-5p, hsa-miR-29a-3p, hsa-miR-29a-5p, hsa-miR-29b-2-5p, hsa-miR-29b-3p, hsa-miR-29c-3p, hsa-miR-300, hsa-miR-301a-3p, hsa-miR-301b-3p, hsa-miR-302a-3p, hsa-miR-302a-5p, hsa-miR-302b-3p, hsa-miR-302b-5p, hsa-miR-302c-3p, hsa-miR-302c-5p, hsa-miR-302d-3p, hsa-miR-302d-5p, hsa-miR-302e, hsa-miR-302f, hsa-miR-3065-3p, hsa-miR-3065-5p, hsa-miR-3074-3p, hsa-miR-3074-5p,
hsa-miR-30a-3p, hsa-miR-30a-5p, hsa-miR-30b-3p, hsa-miR-30b-5p, hsa-miR-30c-1-3p, hsa-miR-30c-2-3p, hsa-miR-30c-5p, hsa-miR-30d-3p, hsa-miR-30d-5p, hsa-miR-30e-3p, hsa-miR-30e-5p, hsa-miR-31-5p, hsa-miR-3116, hsa-miR-3118, hsa-miR-3119, hsa-miR-3120-3p, hsa-miR-3120-5p, hsa-miR-3121-3p, hsa-miR-3121-5p, hsa-miR-3122, hsa-miR-3123, hsa-miR-3124-3p, hsa-miR-3125, hsa-miR-3126-5p, hsa-miR-3127-5p,
hsa-miR-3130-3p, hsa-miR-3131, hsa-miR-3133, hsa-miR-3134, hsa-miR-3135b, hsa-miR-3136-5p, hsa-miR-3137, hsa-miR-3138, hsa-miR-3139, hsa-miR-3140-3p, hsa-miR-3140-5p, hsa-miR-3141, hsa-miR-3142, hsa-miR-3143, hsa-miR-3144-3p, hsa-miR-3144-5p, hsa-miR-3145-3p, hsa-miR-3148, hsa-miR-3149, hsa-miR-3150a-3p, hsa-miR-3150b-3p, hsa-miR-3153, hsa-miR-3155a, hsa-miR-3155b, hsa-miR-3156-5p,
hsa-miR-3157-3p, hsa-miR-3157-5p, hsa-miR-3158-3p, hsa-miR-3158-5p, hsa-miR-3159, hsa-miR-3161, hsa-miR-3162-5p, hsa-miR-3163, hsa-miR-3165, hsa-miR-3166, hsa-miR-3167, hsa-miR-3173-3p, hsa-miR-3173-5p, hsa-miR-3174, hsa-miR-3175, hsa-miR-3178, hsa-miR-3182, hsa-miR-3183, hsa-miR-3184-5p, hsa-miR-3185, hsa-miR-3187-3p, hsa-miR-3187-5p, hsa-miR-3189-5p, hsa-miR-3190-5p, hsa-miR-3191-3p,
hsa-miR-3192-3p, hsa-miR-3192-5p, hsa-miR-3194-3p, hsa-miR-3194-5p, hsa-miR-3197, hsa-miR-3198, hsa-miR-3199, hsa-miR-32-3p, hsa-miR-32-5p, hsa-miR-3202, hsa-miR-320a-3p, hsa-miR-323a-5p, hsa-miR-323b-5p, hsa-miR-324-3p, hsa-miR-324-5p, hsa-miR-326, hsa-miR-328-3p, hsa-miR-329-3p, hsa-miR-329-5p, hsa-miR-330-3p, hsa-miR-330-5p, hsa-miR-331-3p, hsa-miR-331-5p, hsa-miR-335-3p, hsa-miR-335-5p,
hsa-miR-337-3p, hsa-miR-338-3p, hsa-miR-338-5p, hsa-miR-339-5p, hsa-miR-33a-5p, hsa-miR-33b-3p, hsa-miR-33b-5p, hsa-miR-340-5p, hsa-miR-342-3p, hsa-miR-342-5p, hsa-miR-34a-5p, hsa-miR-34b-3p, hsa-miR-34b-5p, hsa-miR-34c-3p, hsa-miR-34c-5p, hsa-miR-3529-3p, hsa-miR-3529-5p, hsa-miR-3606-5p, hsa-miR-3609, hsa-miR-361-3p, hsa-miR-361-5p, hsa-miR-3611, hsa-miR-3612, hsa-miR-3613-3p, hsa-miR-3614-5p,
hsa-miR-3616-3p, hsa-miR-3616-5p, hsa-miR-3617-5p, hsa-miR-362-3p, hsa-miR-3620-3p, hsa-miR-3622b-5p, hsa-miR-363-3p, hsa-miR-363-5p, hsa-miR-3646, hsa-miR-3648, hsa-miR-3649, hsa-miR-3650, hsa-miR-3651, hsa-miR-3652, hsa-miR-3655, hsa-miR-3657, hsa-miR-3658, hsa-miR-365a-5p, hsa-miR-365b-5p, hsa-miR-3662, hsa-miR-3663-5p, hsa-miR-3664-3p, hsa-miR-3664-5p, hsa-miR-3665, hsa-miR-3666,
hsa-miR-3667-3p, hsa-miR-3667-5p, hsa-miR-367-3p, hsa-miR-367-5p, hsa-miR-3670, hsa-miR-3671, hsa-miR-3672, hsa-miR-3675-3p, hsa-miR-3677-5p, hsa-miR-3679-3p, hsa-miR-3680-3p, hsa-miR-3681-3p, hsa-miR-3681-5p, hsa-miR-3682-5p, hsa-miR-3689a-3p, hsa-miR-3689b-3p, hsa-miR-3689c, hsa-miR-3689d, hsa-miR-369-3p, hsa-miR-3690, hsa-miR-3691-3p, hsa-miR-3692-3p, hsa-miR-3692-5p, hsa-miR-370-3p, hsa-miR-3714,
hsa-miR-371a-5p, hsa-miR-371b-3p, hsa-miR-371b-5p, hsa-miR-372-3p, hsa-miR-372-5p, hsa-miR-373-3p, hsa-miR-373-5p, hsa-miR-374a-5p, hsa-miR-374b-5p, hsa-miR-374c-3p, hsa-miR-374c-5p, hsa-miR-375-3p, hsa-miR-376a-3p, hsa-miR-376c-3p, hsa-miR-377-3p, hsa-miR-377-5p, hsa-miR-378a-3p, hsa-miR-378a-5p, hsa-miR-378g, hsa-miR-378j, hsa-miR-379-3p, hsa-miR-379-5p, hsa-miR-380-3p, hsa-miR-381-3p, hsa-miR-381-5p,
hsa-miR-382-3p, hsa-miR-383-3p, hsa-miR-3908, hsa-miR-3909, hsa-miR-3910, hsa-miR-3911, hsa-miR-3912-5p, hsa-miR-3913-3p, hsa-miR-3913-5p, hsa-miR-3914, hsa-miR-3915, hsa-miR-3916, hsa-miR-3918, hsa-miR-3919, hsa-miR-3920, hsa-miR-3922-5p, hsa-miR-3924, hsa-miR-3925-3p, hsa-miR-3926, hsa-miR-3928-3p, hsa-miR-3928-5p, hsa-miR-3929, hsa-miR-3934-5p, hsa-miR-3936, hsa-miR-3940-5p,
hsa-miR-3941, hsa-miR-3942-3p, hsa-miR-3942-5p, hsa-miR-3944-5p, hsa-miR-3945, hsa-miR-3960, hsa-miR-3973, hsa-miR-3974, hsa-miR-3975, hsa-miR-3976, hsa-miR-409-3p, hsa-miR-409-5p, hsa-miR-410-3p, hsa-miR-410-5p, hsa-miR-411-3p, hsa-miR-411-5p, hsa-miR-412-3p, hsa-miR-421, hsa-miR-423-3p, hsa-miR-423-5p, hsa-miR-424-3p, hsa-miR-424-5p, hsa-miR-425-3p, hsa-miR-425-5p, hsa-miR-4252,
hsa-miR-4253, hsa-miR-4255, hsa-miR-4257, hsa-miR-4262, hsa-miR-4263, hsa-miR-4264, hsa-miR-4265, hsa-miR-4267, hsa-miR-4268, hsa-miR-4269, hsa-miR-4270, hsa-miR-4273, hsa-miR-4276, hsa-miR-4277, hsa-miR-4278, hsa-miR-4279, hsa-miR-4280, hsa-miR-4282, hsa-miR-4284, hsa-miR-4286, hsa-miR-4287, hsa-miR-429, hsa-miR-4290, hsa-miR-4291, hsa-miR-4292,
hsa-miR-4293, hsa-miR-4294, hsa-miR-4295, hsa-miR-4296, hsa-miR-4297, hsa-miR-4298, hsa-miR-4299, hsa-miR-4301, hsa-miR-4302, hsa-miR-4306, hsa-miR-4308, hsa-miR-4309, hsa-miR-431-5p, hsa-miR-4310, hsa-miR-4311, hsa-miR-4312, hsa-miR-4314, hsa-miR-4315, hsa-miR-4316, hsa-miR-4317, hsa-miR-432-5p, hsa-miR-4322, hsa-miR-4323, hsa-miR-4325, hsa-miR-4328,
hsa-miR-4329, hsa-miR-433-3p, hsa-miR-433-5p, hsa-miR-4330, hsa-miR-4418, hsa-miR-4421, hsa-miR-4422, hsa-miR-4423-5p, hsa-miR-4425, hsa-miR-4426, hsa-miR-4427, hsa-miR-4428, hsa-miR-4430, hsa-miR-4432, hsa-miR-4433a-3p, hsa-miR-4433b-5p, hsa-miR-4434, hsa-miR-4435, hsa-miR-4436a, hsa-miR-4436b-3p, hsa-miR-4436b-5p, hsa-miR-4438, hsa-miR-4439, hsa-miR-4441, hsa-miR-4443,
hsa-miR-4445-5p, hsa-miR-4446-3p, hsa-miR-4446-5p, hsa-miR-4448, hsa-miR-4450, hsa-miR-4451, hsa-miR-4452, hsa-miR-4455, hsa-miR-4456, hsa-miR-4457, hsa-miR-4462, hsa-miR-4463, hsa-miR-4465, hsa-miR-4467, hsa-miR-4468, hsa-miR-4469, hsa-miR-4470, hsa-miR-4474-3p, hsa-miR-4476, hsa-miR-4477a, hsa-miR-4478, hsa-miR-448, hsa-miR-4480, hsa-miR-4481, hsa-miR-4482-3p,
hsa-miR-4483, hsa-miR-4485-5p, hsa-miR-4488, hsa-miR-4492, hsa-miR-4494, hsa-miR-4495, hsa-miR-4496, hsa-miR-4498, hsa-miR-449a, hsa-miR-449b-3p, hsa-miR-449b-5p, hsa-miR-449c-5p, hsa-miR-4501, hsa-miR-4502, hsa-miR-4503, hsa-miR-4504, hsa-miR-4505, hsa-miR-4506, hsa-miR-4507, hsa-miR-4508, hsa-miR-450a-1-3p, hsa-miR-450b-5p, hsa-miR-4510, hsa-miR-4511, hsa-miR-4513,
hsa-miR-4514, hsa-miR-4515, hsa-miR-4516, hsa-miR-4518, hsa-miR-451b, hsa-miR-452-3p, hsa-miR-4520-3p, hsa-miR-4522, hsa-miR-4524a-3p, hsa-miR-4524a-5p, hsa-miR-4524b-3p, hsa-miR-4524b-5p, hsa-miR-4525, hsa-miR-4529-3p, hsa-miR-4529-5p, hsa-miR-4531, hsa-miR-4533, hsa-miR-4534, hsa-miR-4536-5p, hsa-miR-4537, hsa-miR-4539, hsa-miR-454-3p, hsa-miR-4540, hsa-miR-455-3p, hsa-miR-455-5p,
hsa-miR-4632-3p, hsa-miR-4632-5p, hsa-miR-4633-3p, hsa-miR-4633-5p, hsa-miR-4634, hsa-miR-4635, hsa-miR-4638-3p, hsa-miR-4638-5p, hsa-miR-4639-3p, hsa-miR-4640-3p, hsa-miR-4640-5p, hsa-miR-4641, hsa-miR-4643, hsa-miR-4644, hsa-miR-4645-5p, hsa-miR-4646-3p, hsa-miR-4646-5p, hsa-miR-4647, hsa-miR-4648, hsa-miR-4649-3p, hsa-miR-4649-5p, hsa-miR-4650-3p, hsa-miR-4651, hsa-miR-4652-3p, hsa-miR-4652-5p,
hsa-miR-4653-3p, hsa-miR-4654, hsa-miR-4658, hsa-miR-4659a-3p, hsa-miR-4659b-3p, hsa-miR-466, hsa-miR-4660, hsa-miR-4661-3p, hsa-miR-4662a-5p, hsa-miR-4662b, hsa-miR-4663, hsa-miR-4664-5p, hsa-miR-4665-3p, hsa-miR-4665-5p, hsa-miR-4666a-3p, hsa-miR-4666b, hsa-miR-4667-3p, hsa-miR-4667-5p, hsa-miR-4668-3p, hsa-miR-4668-5p, hsa-miR-4669, hsa-miR-4670-3p, hsa-miR-4671-3p, hsa-miR-4671-5p, hsa-miR-4672,
hsa-miR-4673, hsa-miR-4677-5p, hsa-miR-4678, hsa-miR-4679, hsa-miR-4680-5p, hsa-miR-4681, hsa-miR-4684-5p, hsa-miR-4685-3p, hsa-miR-4685-5p, hsa-miR-4687-3p, hsa-miR-4688, hsa-miR-4690-3p, hsa-miR-4691-3p, hsa-miR-4691-5p, hsa-miR-4692, hsa-miR-4693-3p, hsa-miR-4695-3p, hsa-miR-4695-5p, hsa-miR-4696, hsa-miR-4697-3p, hsa-miR-4697-5p, hsa-miR-4698, hsa-miR-4699-3p, hsa-miR-4700-5p, hsa-miR-4701-3p,
hsa-miR-4701-5p, hsa-miR-4703-5p, hsa-miR-4705, hsa-miR-4706, hsa-miR-4707-3p, hsa-miR-4707-5p, hsa-miR-4708-3p, hsa-miR-4708-5p, hsa-miR-4709-5p, hsa-miR-4711-3p, hsa-miR-4711-5p, hsa-miR-4713-5p, hsa-miR-4714-3p, hsa-miR-4714-5p, hsa-miR-4715-5p, hsa-miR-4716-3p, hsa-miR-4716-5p, hsa-miR-4717-3p, hsa-miR-4717-5p, hsa-miR-4718, hsa-miR-4720-3p, hsa-miR-4720-5p, hsa-miR-4721, hsa-miR-4722-3p, hsa-miR-4722-5p,
hsa-miR-4723-3p, hsa-miR-4723-5p, hsa-miR-4724-3p, hsa-miR-4724-5p, hsa-miR-4725-5p, hsa-miR-4726-3p, hsa-miR-4726-5p, hsa-miR-4728-5p, hsa-miR-4730, hsa-miR-4731-3p, hsa-miR-4731-5p, hsa-miR-4732-3p, hsa-miR-4733-3p, hsa-miR-4733-5p, hsa-miR-4735-5p, hsa-miR-4736, hsa-miR-4738-3p, hsa-miR-4739, hsa-miR-4740-3p, hsa-miR-4740-5p, hsa-miR-4743-3p, hsa-miR-4743-5p, hsa-miR-4745-3p, hsa-miR-4745-5p, hsa-miR-4746-3p,
hsa-miR-4747-3p, hsa-miR-4747-5p, hsa-miR-4749-5p, hsa-miR-4750-3p, hsa-miR-4751, hsa-miR-4753-3p, hsa-miR-4753-5p, hsa-miR-4755-3p, hsa-miR-4755-5p, hsa-miR-4756-3p, hsa-miR-4756-5p, hsa-miR-4758-3p, hsa-miR-4758-5p, hsa-miR-4762-3p, hsa-miR-4762-5p, hsa-miR-4763-3p, hsa-miR-4764-3p, hsa-miR-4765, hsa-miR-4768-3p, hsa-miR-4769-5p, hsa-miR-4770, hsa-miR-4771, hsa-miR-4772-3p, hsa-miR-4775, hsa-miR-4777-3p,
hsa-miR-4778-3p, hsa-miR-4778-5p, hsa-miR-4779, hsa-miR-4780, hsa-miR-4781-3p, hsa-miR-4781-5p, hsa-miR-4783-5p, hsa-miR-4784, hsa-miR-4786-3p, hsa-miR-4786-5p, hsa-miR-4787-5p, hsa-miR-4789-3p, hsa-miR-4789-5p, hsa-miR-4790-3p, hsa-miR-4793-3p, hsa-miR-4795-5p, hsa-miR-4796-3p, hsa-miR-4797-5p, hsa-miR-4798-3p, hsa-miR-4799-5p, hsa-miR-4801, hsa-miR-4802-3p, hsa-miR-4802-5p, hsa-miR-4803, hsa-miR-4804-3p,
hsa-miR-483-3p, hsa-miR-483-5p, hsa-miR-484, hsa-miR-485-5p, hsa-miR-486-3p, hsa-miR-486-5p, hsa-miR-487a-5p, hsa-miR-487b-3p, hsa-miR-487b-5p, hsa-miR-488-3p, hsa-miR-490-3p, hsa-miR-491-5p, hsa-miR-493-3p, hsa-miR-493-5p, hsa-miR-494-3p, hsa-miR-494-5p, hsa-miR-495-3p, hsa-miR-496, hsa-miR-497-3p, hsa-miR-497-5p, hsa-miR-498-5p, hsa-miR-499a-3p, hsa-miR-499a-5p, hsa-miR-499b-3p, hsa-miR-5000-3p,
hsa-miR-5001-3p, hsa-miR-5001-5p, hsa-miR-5002-5p, hsa-miR-5003-5p, hsa-miR-5004-3p, hsa-miR-5004-5p, hsa-miR-5006-3p, hsa-miR-5007-3p, hsa-miR-5008-5p, hsa-miR-5009-5p, hsa-miR-500a-3p, hsa-miR-500a-5p, hsa-miR-500b-3p, hsa-miR-501-3p, hsa-miR-501-5p, hsa-miR-5010-3p, hsa-miR-5010-5p, hsa-miR-5011-5p, hsa-miR-502-3p, hsa-miR-503-5p, hsa-miR-504-3p, hsa-miR-504-5p, hsa-miR-5047, hsa-miR-505-3p, hsa-miR-505-5p,
hsa-miR-506-3p, hsa-miR-506-5p, hsa-miR-507, hsa-miR-508-5p, hsa-miR-5087, hsa-miR-5088-3p, hsa-miR-5089-3p, hsa-miR-5089-5p, hsa-miR-509-3-5p, hsa-miR-509-5p, hsa-miR-5090, hsa-miR-5091, hsa-miR-5093, hsa-miR-5094, hsa-miR-510-5p, hsa-miR-511-3p, hsa-miR-512-3p, hsa-miR-512-5p, hsa-miR-513a-5p, hsa-miR-513b-5p, hsa-miR-513c-5p, hsa-miR-514a-5p, hsa-miR-514b-5p, hsa-miR-515-3p, hsa-miR-515-5p,
hsa-miR-516b-5p, hsa-miR-5186, hsa-miR-5187-3p, hsa-miR-5189-5p, hsa-miR-518a-5p, hsa-miR-5192, hsa-miR-5193, hsa-miR-5194, hsa-miR-5196-3p, hsa-miR-5196-5p, hsa-miR-5197-3p, hsa-miR-5197-5p, hsa-miR-519a-3p, hsa-miR-519b-3p, hsa-miR-519c-3p, hsa-miR-519d-3p, hsa-miR-519d-5p, hsa-miR-519e-3p, hsa-miR-519e-5p, hsa-miR-520a-3p, hsa-miR-520a-5p, hsa-miR-520b-3p, hsa-miR-520c-3p, hsa-miR-520d-3p, hsa-miR-520e-3p,
hsa-miR-520f-3p, hsa-miR-520f-5p, hsa-miR-520g-3p, hsa-miR-520h, hsa-miR-521, hsa-miR-522-3p, hsa-miR-524-3p, hsa-miR-525-3p, hsa-miR-525-5p, hsa-miR-526b-3p, hsa-miR-526b-5p, hsa-miR-527, hsa-miR-532-3p, hsa-miR-532-5p, hsa-miR-539-5p, hsa-miR-541-5p, hsa-miR-542-3p, hsa-miR-542-5p, hsa-miR-543, hsa-miR-544a, hsa-miR-545-3p, hsa-miR-545-5p, hsa-miR-548a-5p, hsa-miR-548aa, hsa-miR-548ab,
hsa-miR-548ac, hsa-miR-548ad-5p, hsa-miR-548ae-3p, hsa-miR-548ae-5p, hsa-miR-548ag, hsa-miR-548ah-3p, hsa-miR-548ah-5p, hsa-miR-548ai, hsa-miR-548aj-3p, hsa-miR-548aj-5p, hsa-miR-548ak, hsa-miR-548am-3p, hsa-miR-548am-5p, hsa-miR-548an, hsa-miR-548ao-3p, hsa-miR-548ap-3p, hsa-miR-548ap-5p, hsa-miR-548aq-3p, hsa-miR-548aq-5p, hsa-miR-548ar-5p, hsa-miR-548as-3p, hsa-miR-548as-5p, hsa-miR-548at-3p, hsa-miR-548au-3p, hsa-miR-548au-5p,
hsa-miR-548av-5p, hsa-miR-548aw, hsa-miR-548ay-3p, hsa-miR-548ay-5p, hsa-miR-548az-5p, hsa-miR-548b-3p, hsa-miR-548b-5p, hsa-miR-548ba, hsa-miR-548bb-3p, hsa-miR-548bb-5p, hsa-miR-548c-3p, hsa-miR-548c-5p, hsa-miR-548d-3p, hsa-miR-548d-5p, hsa-miR-548e-5p, hsa-miR-548f-5p, hsa-miR-548g-5p, hsa-miR-548h-3p, hsa-miR-548h-5p, hsa-miR-548i, hsa-miR-548j-3p, hsa-miR-548j-5p, hsa-miR-548k, hsa-miR-548m, hsa-miR-548n,
hsa-miR-548o-3p, hsa-miR-548o-5p, hsa-miR-548p, hsa-miR-548q, hsa-miR-548s, hsa-miR-548t-3p, hsa-miR-548t-5p, hsa-miR-548u, hsa-miR-548w, hsa-miR-548x-3p, hsa-miR-548x-5p, hsa-miR-548y, hsa-miR-548z, hsa-miR-549a-3p, hsa-miR-550b-3p, hsa-miR-551b-5p, hsa-miR-552-5p, hsa-miR-553, hsa-miR-556-3p, hsa-miR-556-5p, hsa-miR-557, hsa-miR-5571-3p, hsa-miR-5571-5p, hsa-miR-5579-3p, hsa-miR-558,
hsa-miR-5580-3p, hsa-miR-5580-5p, hsa-miR-5581-3p, hsa-miR-5581-5p, hsa-miR-5582-3p, hsa-miR-5582-5p, hsa-miR-5583-3p, hsa-miR-5584-3p, hsa-miR-5584-5p, hsa-miR-5585-3p, hsa-miR-5586-3p, hsa-miR-5587-3p, hsa-miR-5587-5p, hsa-miR-5588-3p, hsa-miR-5589-3p, hsa-miR-5589-5p, hsa-miR-559, hsa-miR-5590-3p, hsa-miR-5591-3p, hsa-miR-561-3p, hsa-miR-561-5p, hsa-miR-562, hsa-miR-564, hsa-miR-567, hsa-miR-568,
hsa-miR-5680, hsa-miR-5681a, hsa-miR-5683, hsa-miR-5685, hsa-miR-5688, hsa-miR-5690, hsa-miR-5691, hsa-miR-5692a, hsa-miR-5692b, hsa-miR-5692c, hsa-miR-5693, hsa-miR-5695, hsa-miR-5697, hsa-miR-5698, hsa-miR-5699-3p, hsa-miR-5699-5p, hsa-miR-570-3p, hsa-miR-570-5p, hsa-miR-5700, hsa-miR-5702, hsa-miR-5703, hsa-miR-5707, hsa-miR-571, hsa-miR-573, hsa-miR-574-5p,
hsa-miR-576-3p, hsa-miR-576-5p, hsa-miR-577, hsa-miR-578, hsa-miR-5787, hsa-miR-579-3p, hsa-miR-581, hsa-miR-582-3p, hsa-miR-582-5p, hsa-miR-584-3p, hsa-miR-584-5p, hsa-miR-586, hsa-miR-587, hsa-miR-588, hsa-miR-589-3p, hsa-miR-590-3p, hsa-miR-593-3p, hsa-miR-595, hsa-miR-603, hsa-miR-605-3p, hsa-miR-605-5p, hsa-miR-607, hsa-miR-6071, hsa-miR-6072, hsa-miR-6074,
hsa-miR-6076, hsa-miR-6077, hsa-miR-6078, hsa-miR-6079, hsa-miR-608, hsa-miR-6080, hsa-miR-6082, hsa-miR-6083, hsa-miR-6084, hsa-miR-6085, hsa-miR-6086, hsa-miR-6088, hsa-miR-6089, hsa-miR-611, hsa-miR-612, hsa-miR-6124, hsa-miR-6125, hsa-miR-6126, hsa-miR-6127, hsa-miR-6129, hsa-miR-6130, hsa-miR-6131, hsa-miR-6132, hsa-miR-6133, hsa-miR-6134,
hsa-miR-615-3p, hsa-miR-615-5p, hsa-miR-616-5p, hsa-miR-6165, hsa-miR-618, hsa-miR-619-5p, hsa-miR-623, hsa-miR-625-5p, hsa-miR-627-3p, hsa-miR-629-3p, hsa-miR-629-5p, hsa-miR-633, hsa-miR-634, hsa-miR-635, hsa-miR-637, hsa-miR-641, hsa-miR-642a-3p, hsa-miR-642a-5p, hsa-miR-642b-3p, hsa-miR-642b-5p, hsa-miR-644a, hsa-miR-646, hsa-miR-647, hsa-miR-648, hsa-miR-6499-3p,
hsa-miR-6499-5p, hsa-miR-650, hsa-miR-6500-3p, hsa-miR-6500-5p, hsa-miR-6501-3p, hsa-miR-6501-5p, hsa-miR-6504-3p, hsa-miR-6505-5p, hsa-miR-6506-5p, hsa-miR-6507-3p, hsa-miR-6507-5p, hsa-miR-6508-3p, hsa-miR-6509-3p, hsa-miR-6510-3p, hsa-miR-6511a-3p, hsa-miR-6511a-5p, hsa-miR-6511b-3p, hsa-miR-6511b-5p, hsa-miR-6512-3p, hsa-miR-6513-3p, hsa-miR-6513-5p, hsa-miR-6514-5p, hsa-miR-6516-5p, hsa-miR-652-3p, hsa-miR-653-3p,
hsa-miR-653-5p, hsa-miR-655-3p, hsa-miR-655-5p, hsa-miR-656-3p, hsa-miR-658, hsa-miR-659-3p, hsa-miR-660-3p, hsa-miR-661, hsa-miR-663a, hsa-miR-664a-3p, hsa-miR-664b-3p, hsa-miR-665, hsa-miR-670-3p, hsa-miR-671-5p, hsa-miR-6715a-3p, hsa-miR-6715b-5p, hsa-miR-6716-5p, hsa-miR-6720-5p, hsa-miR-6721-5p, hsa-miR-6722-3p, hsa-miR-6724-5p, hsa-miR-6727-3p, hsa-miR-6727-5p, hsa-miR-6729-3p, hsa-miR-6729-5p,
hsa-miR-6730-5p, hsa-miR-6731-5p, hsa-miR-6732-3p, hsa-miR-6732-5p, hsa-miR-6733-3p, hsa-miR-6733-5p, hsa-miR-6734-5p, hsa-miR-6735-5p, hsa-miR-6736-3p, hsa-miR-6736-5p, hsa-miR-6738-3p, hsa-miR-6738-5p, hsa-miR-6739-3p, hsa-miR-6739-5p, hsa-miR-6740-5p, hsa-miR-6741-3p, hsa-miR-6741-5p, hsa-miR-6742-3p, hsa-miR-6742-5p, hsa-miR-6743-3p, hsa-miR-6743-5p, hsa-miR-6745, hsa-miR-6746-5p, hsa-miR-6747-3p, hsa-miR-6748-3p,
hsa-miR-6748-5p, hsa-miR-6749-3p, hsa-miR-675-3p, hsa-miR-6750-3p, hsa-miR-6751-3p, hsa-miR-6752-3p, hsa-miR-6752-5p, hsa-miR-6753-5p, hsa-miR-6754-3p, hsa-miR-6754-5p, hsa-miR-6755-5p, hsa-miR-6756-5p, hsa-miR-6758-3p, hsa-miR-6758-5p, hsa-miR-6759-3p, hsa-miR-6759-5p, hsa-miR-676-3p, hsa-miR-676-5p, hsa-miR-6760-5p, hsa-miR-6763-3p, hsa-miR-6763-5p, hsa-miR-6764-5p, hsa-miR-6765-5p, hsa-miR-6766-5p, hsa-miR-6768-3p,
hsa-miR-6768-5p, hsa-miR-6769a-5p, hsa-miR-6769b-3p, hsa-miR-6769b-5p, hsa-miR-6770-3p, hsa-miR-6770-5p, hsa-miR-6771-3p, hsa-miR-6771-5p, hsa-miR-6772-3p, hsa-miR-6773-3p, hsa-miR-6773-5p, hsa-miR-6774-3p, hsa-miR-6774-5p, hsa-miR-6775-5p, hsa-miR-6776-3p, hsa-miR-6776-5p, hsa-miR-6777-5p, hsa-miR-6778-3p, hsa-miR-6778-5p, hsa-miR-6779-3p, hsa-miR-6779-5p, hsa-miR-6780a-5p, hsa-miR-6780b-3p, hsa-miR-6781-3p, hsa-miR-6781-5p,
hsa-miR-6782-5p, hsa-miR-6783-3p, hsa-miR-6783-5p, hsa-miR-6784-5p, hsa-miR-6785-3p, hsa-miR-6785-5p, hsa-miR-6786-3p, hsa-miR-6787-3p, hsa-miR-6787-5p, hsa-miR-6788-3p, hsa-miR-6788-5p, hsa-miR-6789-3p, hsa-miR-6789-5p, hsa-miR-6790-5p, hsa-miR-6791-3p, hsa-miR-6791-5p, hsa-miR-6792-3p, hsa-miR-6792-5p, hsa-miR-6793-3p, hsa-miR-6794-3p, hsa-miR-6794-5p, hsa-miR-6795-3p, hsa-miR-6796-3p, hsa-miR-6796-5p, hsa-miR-6797-3p,
hsa-miR-6797-5p, hsa-miR-6798-5p, hsa-miR-6799-3p, hsa-miR-6799-5p, hsa-miR-6800-3p, hsa-miR-6800-5p, hsa-miR-6801-5p, hsa-miR-6802-5p, hsa-miR-6804-3p, hsa-miR-6804-5p, hsa-miR-6805-3p, hsa-miR-6805-5p, hsa-miR-6806-3p, hsa-miR-6807-5p, hsa-miR-6808-5p, hsa-miR-6809-3p, hsa-miR-6809-5p, hsa-miR-6810-5p, hsa-miR-6811-5p, hsa-miR-6813-5p, hsa-miR-6814-5p, hsa-miR-6817-3p, hsa-miR-6818-3p, hsa-miR-6818-5p, hsa-miR-6819-3p,
hsa-miR-6823-3p, hsa-miR-6823-5p, hsa-miR-6824-5p, hsa-miR-6825-5p, hsa-miR-6826-3p, hsa-miR-6827-5p, hsa-miR-6828-3p, hsa-miR-6828-5p, hsa-miR-6829-3p, hsa-miR-6830-5p, hsa-miR-6832-3p, hsa-miR-6832-5p, hsa-miR-6834-5p, hsa-miR-6835-3p, hsa-miR-6836-3p, hsa-miR-6836-5p, hsa-miR-6837-3p, hsa-miR-6837-5p, hsa-miR-6838-3p, hsa-miR-6838-5p, hsa-miR-6839-3p, hsa-miR-6839-5p, hsa-miR-6840-3p, hsa-miR-6840-5p, hsa-miR-6842-3p,
hsa-miR-6842-5p, hsa-miR-6843-3p, hsa-miR-6845-3p, hsa-miR-6846-3p, hsa-miR-6846-5p, hsa-miR-6847-3p, hsa-miR-6847-5p, hsa-miR-6848-3p, hsa-miR-6848-5p, hsa-miR-6849-3p, hsa-miR-6849-5p, hsa-miR-6851-5p, hsa-miR-6852-3p, hsa-miR-6852-5p, hsa-miR-6853-5p, hsa-miR-6855-3p, hsa-miR-6856-3p, hsa-miR-6856-5p, hsa-miR-6857-3p, hsa-miR-6857-5p, hsa-miR-6858-3p, hsa-miR-6859-3p, hsa-miR-6859-5p, hsa-miR-6860, hsa-miR-6862-5p,
hsa-miR-6864-3p, hsa-miR-6864-5p, hsa-miR-6865-3p, hsa-miR-6867-3p, hsa-miR-6867-5p, hsa-miR-6868-3p, hsa-miR-6869-3p, hsa-miR-6870-3p, hsa-miR-6870-5p, hsa-miR-6871-5p, hsa-miR-6872-3p, hsa-miR-6873-3p, hsa-miR-6873-5p, hsa-miR-6875-3p, hsa-miR-6875-5p, hsa-miR-6876-5p, hsa-miR-6877-3p, hsa-miR-6877-5p, hsa-miR-6878-5p, hsa-miR-6879-3p, hsa-miR-6879-5p, hsa-miR-6880-5p, hsa-miR-6881-3p, hsa-miR-6882-5p, hsa-miR-6883-3p,
hsa-miR-6883-5p, hsa-miR-6884-5p, hsa-miR-6885-3p, hsa-miR-6886-3p, hsa-miR-6886-5p, hsa-miR-6887-3p, hsa-miR-6888-3p, hsa-miR-6889-5p, hsa-miR-6890-3p, hsa-miR-6891-3p, hsa-miR-6891-5p, hsa-miR-6892-3p, hsa-miR-6893-5p, hsa-miR-6894-5p, hsa-miR-6895-3p, hsa-miR-6895-5p, hsa-miR-7-1-3p, hsa-miR-7-2-3p, hsa-miR-7-5p, hsa-miR-708-3p, hsa-miR-708-5p, hsa-miR-7106-5p, hsa-miR-7107-5p, hsa-miR-711, hsa-miR-7110-3p,
hsa-miR-7110-5p, hsa-miR-7111-5p, hsa-miR-7112-3p, hsa-miR-7112-5p, hsa-miR-7113-3p, hsa-miR-7113-5p, hsa-miR-7114-3p, hsa-miR-7150, hsa-miR-7151-3p, hsa-miR-7152-3p, hsa-miR-7152-5p, hsa-miR-7153-3p, hsa-miR-7154-3p, hsa-miR-7154-5p, hsa-miR-7155-5p, hsa-miR-7156-3p, hsa-miR-7156-5p, hsa-miR-7157-5p, hsa-miR-7158-3p, hsa-miR-7158-5p, hsa-miR-7159-3p, hsa-miR-7159-5p, hsa-miR-7160-5p, hsa-miR-7161-3p, hsa-miR-7161-5p,
hsa-miR-7162-3p, hsa-miR-744-3p, hsa-miR-744-5p, hsa-miR-758-5p, hsa-miR-759, hsa-miR-760, hsa-miR-762, hsa-miR-764, hsa-miR-765, hsa-miR-766-3p, hsa-miR-766-5p, hsa-miR-767-3p, hsa-miR-767-5p, hsa-miR-769-3p, hsa-miR-769-5p, hsa-miR-770-5p, hsa-miR-7703, hsa-miR-7704, hsa-miR-7706, hsa-miR-7843-3p, hsa-miR-7843-5p, hsa-miR-7844-5p, hsa-miR-7845-5p, hsa-miR-7847-3p, hsa-miR-7849-3p,
hsa-miR-7850-5p, hsa-miR-7851-3p, hsa-miR-7854-3p, hsa-miR-7855-5p, hsa-miR-7856-5p, hsa-miR-7974, hsa-miR-7977, hsa-miR-8052, hsa-miR-8054, hsa-miR-8055, hsa-miR-8058, hsa-miR-8060, hsa-miR-8062, hsa-miR-8065, hsa-miR-8066, hsa-miR-8069, hsa-miR-8070, hsa-miR-8071, hsa-miR-8072, hsa-miR-8074, hsa-miR-8075, hsa-miR-8078, hsa-miR-8079, hsa-miR-8080, hsa-miR-8081,
hsa-miR-8082, hsa-miR-8084, hsa-miR-8085, hsa-miR-8087, hsa-miR-8089, hsa-miR-8485, hsa-miR-873-5p, hsa-miR-874-3p, hsa-miR-874-5p, hsa-miR-875-3p, hsa-miR-876-3p, hsa-miR-876-5p, hsa-miR-877-3p, hsa-miR-877-5p, hsa-miR-885-5p, hsa-miR-887-5p, hsa-miR-888-5p, hsa-miR-889-3p, hsa-miR-890, hsa-miR-891a-3p, hsa-miR-892a, hsa-miR-892b, hsa-miR-892c-5p, hsa-miR-9-3p, hsa-miR-9-5p,
hsa-miR-921, hsa-miR-924, hsa-miR-92a-1-5p, hsa-miR-92a-2-5p, hsa-miR-92a-3p, hsa-miR-92b-3p, hsa-miR-92b-5p, hsa-miR-93-3p, hsa-miR-93-5p, hsa-miR-933, hsa-miR-938, hsa-miR-939-3p, hsa-miR-939-5p, hsa-miR-940, hsa-miR-943, hsa-miR-944, hsa-miR-95-5p, hsa-miR-9500, hsa-miR-96-3p, hsa-miR-96-5p, hsa-miR-98-3p, hsa-miR-98-5p, hsa-miR-99a-3p, hsa-miR-99b-3p
